Developmental regression (part 2 of 2)
Homo sapiens, Human Phenotype Ontology gene annotations

Loss of developmental skills, as manifested by loss of developmental milestones.

Identifier: HP:0002376
Synonyms: Loss of acquired milestones; Loss of developmental milestones; Loss of milestones; Mental deterioration in childhood; Neurodevelopmental regression; Psychomotor regression
Parent terms: is a Neurodevelopmental abnormality
Child terms with annotated genes: Motor regression (22); Cognitive regression (7)

Genes with this phenotype in their diseases, continued:
- MT-ND5: Mitochondrial DNA-associated Leigh syndrome (ORPHA:255210, occasional)
- MT-ND6: Mitochondrial DNA-associated Leigh syndrome (ORPHA:255210, occasional)
- MT-TK: Mitochondrial DNA-associated Leigh syndrome (ORPHA:255210, occasional)
- MT-TL1 (mitochondrially encoded tRNA leucine 1 (UUA/G)): Mitochondrial DNA-associated Leigh syndrome (ORPHA:255210, occasional)
- MT-TN: mitochondrial complex IV deficiency, nuclear type 1 (OMIM:220110, 13/13)
- MT-TS1: mitochondrial complex IV deficiency, nuclear type 1 (OMIM:220110, 13/13)
- MT-TV: Mitochondrial DNA-associated Leigh syndrome (ORPHA:255210, occasional)
- MT-TW: Mitochondrial DNA-associated Leigh syndrome (ORPHA:255210, occasional)
- MTRFR: Combined oxidative phosphorylation defect type 7 (ORPHA:254930, occasional); combined oxidative phosphorylation defect type 7 (OMIM:613559, 3/3)
- MUTYH: Familial colorectal cancer Type X (ORPHA:440437, occasional)
- NACC1: Severe neurodevelopmental disorder with feeding difficulties-stereotypic hand movement-bilateral cataract (ORPHA:500545, occasional)
- NAGA: alpha-N-acetylgalactosaminidase deficiency type 1 (OMIM:609241); Alpha-N-acetylgalactosaminidase deficiency type 1 (ORPHA:79279, very frequent)
- NALCN: hypotonia, infantile, with psychomotor retardation and characteristic facies 1 (OMIM:615419, 2/2)
- NARS2: combined oxidative phosphorylation defect type 24 (OMIM:616239)
- NAXD: NAD(P)HX dehydratase deficiency (ORPHA:555402, very frequent); NAD(P)HX dehydratase deficiency (OMIM:618321, 4/6)
- NAXE: NAD(P)HX epimerase deficiency (ORPHA:555407, frequent); encephalopathy, progressive, early-onset, with brain edema and/or leukoencephalopathy, 1 (OMIM:617186, 6/11)
- NBEA: neurodevelopmental disorder with or without early-onset generalized epilepsy (OMIM:619157, 2/24)
- NCF1: Williams syndrome (ORPHA:904, occasional)
- NDP: Norrie disease (ORPHA:649, occasional)
- NDUFA2: mitochondrial complex I deficiency, nuclear type 13 (OMIM:618235, 2/2)
- NDUFAF6: mitochondrial complex I deficiency, nuclear type 17 (OMIM:618239, 4/4)
- NDUFC2: mitochondrial complex I deficiency, nuclear type 36 (OMIM:619170, 1/3)
- NDUFS1: mitochondrial complex I deficiency, nuclear type 5 (OMIM:618226, 1/3)
- NDUFS2: mitochondrial complex I deficiency, nuclear type 6 (OMIM:618228, 1/6)
- NDUFS4: mitochondrial complex I deficiency, nuclear type 1 (OMIM:252010)
- NDUFS7: mitochondrial complex I deficiency, nuclear type 3 (OMIM:618224)
- NDUFV1: mitochondrial complex I deficiency, nuclear type 4 (OMIM:618225, 2/3)
- NDUFV2: mitochondrial complex I deficiency, nuclear type 7 (OMIM:618229)
- NECAP1: Non-specific early-onset epileptic encephalopathy (ORPHA:442835, frequent)
- NEU1: Congenital sialidosis type 2 (ORPHA:93400, occasional)
- NEUROD2: Early infantile developmental and epileptic encephalopathy (ORPHA:1934, occasional)
- NFU1: hereditary spastic paraplegia 93 (OMIM:620938, 15/21); multiple mitochondrial dysfunctions syndrome 1 (OMIM:605711, 4/10); Multiple mitochondrial dysfunctions syndrome type 1 (ORPHA:401869, frequent)
- NGLY1: Alacrimia-choreoathetosis-liver dysfunction syndrome (ORPHA:404454, frequent)
- NKX6-2: spastic ataxia 8, autosomal recessive, with hypomyelinating leukodystrophy (OMIM:617560, 4/6)
- NPAT: Familial colorectal cancer Type X (ORPHA:440437, occasional)
- NRXN1: Pitt-Hopkins-like syndrome 2 (OMIM:614325)
- NTNG1: Atypical Rett syndrome (ORPHA:3095, very frequent)
- NTNG2: neurodevelopmental disorder with behavioral abnormalities, absent speech, and hypotonia (OMIM:618718, 14/16)
- NTRK2: Non-specific early-onset epileptic encephalopathy (ORPHA:442835, frequent); Infantile epileptic spasms syndrome (ORPHA:697160, very frequent)
- NUP214: encephalopathy, acute, infection-induced, susceptibility to, 9 (OMIM:618426, 1/3)
- NUP54: Familial infantile bilateral striatal necrosis (ORPHA:225154, frequent)
- NUP62 (nucleoporin 62): Familial infantile bilateral striatal necrosis (ORPHA:225154, frequent); familial infantile bilateral striatal necrosis (OMIM:271930)
- NUS1: Non-specific early-onset epileptic encephalopathy (ORPHA:442835, frequent)
- PACS2: Non-specific early-onset epileptic encephalopathy (ORPHA:442835, frequent)
- PAFAH1B1: Lissencephaly due to LIS1 mutation (ORPHA:95232, occasional)
- PARS2: Non-specific early-onset epileptic encephalopathy (ORPHA:442835, frequent)
- PCDH19: developmental and epileptic encephalopathy, 9 (OMIM:300088); Dravet syndrome (ORPHA:33069, very frequent)
- PCYT2: spastic paraplegia 82, autosomal recessive (OMIM:618770, 4/4)
- PDE2A: intellectual developmental disorder with paroxysmal dyskinesia or seizures (OMIM:619150, 3/5)
- PET117: mitochondrial complex IV deficiency, nuclear type 19 (OMIM:619063, 2/2)
- PEX1: Neonatal adrenoleukodystrophy (ORPHA:44, very frequent)
- PEX10: Neonatal adrenoleukodystrophy (ORPHA:44, very frequent)
- PEX11B: Neonatal adrenoleukodystrophy (ORPHA:44, very frequent)
- PEX12 (peroxisomal biogenesis factor 12): Neonatal adrenoleukodystrophy (ORPHA:44, very frequent)
- PEX13: Neonatal adrenoleukodystrophy (ORPHA:44, very frequent)
- PEX14: Neonatal adrenoleukodystrophy (ORPHA:44, very frequent)
- PEX16: Neonatal adrenoleukodystrophy (ORPHA:44, very frequent)
- PEX19: Neonatal adrenoleukodystrophy (ORPHA:44, very frequent)
- PEX2: Neonatal adrenoleukodystrophy (ORPHA:44, very frequent)
- PEX26: Neonatal adrenoleukodystrophy (ORPHA:44, very frequent)
- PEX3: Neonatal adrenoleukodystrophy (ORPHA:44, very frequent)
- PEX5: Neonatal adrenoleukodystrophy (ORPHA:44, very frequent)
- PEX6: Neonatal adrenoleukodystrophy (ORPHA:44, very frequent)
- PEX7 (peroxisomal biogenesis factor 7): Adult Refsum disease (ORPHA:773, frequent)
- PGBD5: neurodevelopmental disorder with seizures, hypotonia, and variable spasticity (OMIM:621482, 3/10)
- PHACTR1: Infantile epileptic spasms syndrome (ORPHA:697160, very frequent)
- PHYH (phytanoyl-CoA 2-hydroxylase): Adult Refsum disease (ORPHA:773, frequent)
- PIGA (phosphatidylinositol glycan anchor biosynthesis class A): NEURODEVELOPMENTAL DISORDER WITH EPILEPSY AND HEMOCHROMATOSIS (OMIM:301072, 1/6); multiple congenital anomalies-hypotonia-seizures syndrome 2 (OMIM:300868, 3/3); Epilepsy of infancy with migrating focal seizures (ORPHA:293181, very frequent); 1 more
- PIGP: Early infantile developmental and epileptic encephalopathy (ORPHA:1934, occasional)
- PIGQ: Early infantile developmental and epileptic encephalopathy (ORPHA:1934, occasional)
- PIGT: multiple congenital anomalies-hypotonia-seizures syndrome 3 (OMIM:615398)
- PIGY: hyperphosphatasia with impaired intellectual development syndrome 6 (OMIM:616809, 1/2)
- PIK3CA: Lynch syndrome (ORPHA:144, occasional)
- PLA2G6: PLA2G6-related neurodegeneration, infantile-onset (ORPHA:35069, very frequent); neurodegeneration with brain iron accumulation 2A (OMIM:256600)
- PLCB1: developmental and epileptic encephalopathy, 12 (OMIM:613722, 1/1); Epilepsy of infancy with migrating focal seizures (ORPHA:293181, very frequent); Infantile epileptic spasms syndrome (ORPHA:697160, very frequent)
- PLP1: Pelizaeus-Merzbacher disease in female carriers (ORPHA:280229, occasional)
- PMPCB: multiple mitochondrial dysfunctions syndrome 6 (OMIM:617954, 5/5)
- PMS1: Lynch syndrome (ORPHA:144, occasional)
- PMS2: Lynch syndrome (ORPHA:144, occasional)
- PNKP: Early infantile developmental and epileptic encephalopathy (ORPHA:1934, occasional)
- POC1A: short stature-onychodysplasia-facial dysmorphism-hypotrichosis syndrome (OMIM:614813, occasional)
- POLD1: Familial colorectal cancer Type X (ORPHA:440437, occasional)
- POLE: Familial colorectal cancer Type X (ORPHA:440437, occasional)
- POLG (DNA polymerase gamma, catalytic subunit): Alpers-Huttenlocher syndrome (ORPHA:726, frequent); mitochondrial DNA depletion syndrome 4a (OMIM:203700)
- POLR1A (RNA polymerase I subunit A): acrofacial dysostosis Cincinnati type (OMIM:616462, 1/16); leukodystrophy, hypomyelinating, 27 (OMIM:620675, 2/4)
- POLR3A: Tremor-ataxia-central hypomyelination syndrome (ORPHA:447896, frequent); leukodystrophy, hypomyelinating, 7, with or without oligodontia and/or hypogonadotropic hypogonadism (OMIM:607694, 19/19)
- POLR3B: leukodystrophy, hypomyelinating, 7, with or without oligodontia and/or hypogonadotropic hypogonadism (OMIM:607694, 19/19)
- PPP2CA: Houge-Janssens syndrome 3 (OMIM:618354, 2/16)
- PPP3CA: Non-specific early-onset epileptic encephalopathy (ORPHA:442835, frequent); developmental and epileptic encephalopathy 91 (OMIM:617711, 3/6)
- PRRT2: Genetic epilepsy with febrile seizure plus (ORPHA:36387, occasional)
- PSAP: Metachromatic leukodystrophy, adult form (ORPHA:309271, frequent); Metachromatic leukodystrophy, juvenile form (ORPHA:309263, frequent); Gaucher disease due to saposin C deficiency (OMIM:610539, 1/1); 2 more
- PTCD3: combined oxidative phosphorylation deficiency 51 (OMIM:619057, 1/1)
- PTPMT1: neurodevelopmental disorder with ataxia and brain abnormalities (OMIM:621199, 3/6)
- PYCR2: PYCR2-related microcephaly-progressive leukoencephalopathy (ORPHA:481152, frequent)
- RANBP2: Familial acute necrotizing encephalopathy (ORPHA:88619, frequent)
- REEP1: spinal muscular atrophy, distal, autosomal recessive, 6 (OMIM:620011, 1/1)
- RFC2: Williams syndrome (ORPHA:904, occasional)
- RHOBTB2: Early infantile developmental and epileptic encephalopathy (ORPHA:1934, occasional); developmental and epileptic encephalopathy, 64 (OMIM:618004, 5/10)
- RNASEH2A (ribonuclease H2 subunit A): Aicardi-Goutières syndrome (ORPHA:51, frequent)
- RNASEH2B: Aicardi-Goutières syndrome (ORPHA:51, frequent)
- RNASEH2C: Aicardi-Goutières syndrome (ORPHA:51, frequent)
- RNU2-2: developmental and epileptic encephalopathy 119 (OMIM:621304, 4/5)
- RNU7-1: Aicardi-Goutières syndrome (ORPHA:51, frequent)
- ROGDI (rogdi atypical leucine zipper): Amelocerebrohypohidrotic syndrome (ORPHA:1946, very frequent); amelocerebrohypohidrotic syndrome (OMIM:226750, 3/4)
- RPS20: Familial colorectal cancer Type X (ORPHA:440437, occasional)
- RPS6KC1 (ribosomal protein S6 kinase C1): neurodevelopmental disorder with spasticity, thin corpus callosum, and decreased brain white matter (OMIM:621460, 2/12)
- SAMHD1: Aicardi-Goutières syndrome (ORPHA:51, frequent)
- SATB1 (SATB homeobox 1): developmental delay with dysmorphic facies and dental anomalies (OMIM:619228, 6/35); KOHLSCHUTTER-TONZ SYNDROME-LIKE (OMIM:619229, 4/21)
- SCN1A: Non-specific early-onset epileptic encephalopathy (ORPHA:442835, frequent); Epilepsy of infancy with migrating focal seizures (ORPHA:293181, very frequent); Lennox-Gastaut syndrome (ORPHA:2382, occasional); 3 more
- SCN1B: Early infantile developmental and epileptic encephalopathy (ORPHA:1934, occasional); Genetic epilepsy with febrile seizure plus (ORPHA:36387, occasional); Dravet syndrome (ORPHA:33069, very frequent)
- SCN2A: Early infantile developmental and epileptic encephalopathy (ORPHA:1934, occasional); Epilepsy of infancy with migrating focal seizures (ORPHA:293181, very frequent); Genetic epilepsy with febrile seizure plus (ORPHA:36387, occasional); 2 more
- SCN3A: Non-specific early-onset epileptic encephalopathy (ORPHA:442835, frequent)
- SCN8A: Non-specific early-onset epileptic encephalopathy (ORPHA:442835, frequent); Myoclonic epilepsy of infancy (ORPHA:86909, frequent); developmental and epileptic encephalopathy, 13 (OMIM:614558, 4/9)
- SCN9A: Genetic epilepsy with febrile seizure plus (ORPHA:36387, occasional); Dravet syndrome (ORPHA:33069, very frequent)
- SCO1: mitochondrial complex IV deficiency, nuclear type 1 (OMIM:220110, 13/13)
- SCO2: mitochondrial complex IV deficiency, nuclear type 1 (OMIM:220110, 13/13); cardioencephalomyopathy, fatal infantile, due to cytochrome c oxidase deficiency 1 (OMIM:604377, 1/1)
- SDHA: Isolated succinate-CoQ reductase deficiency (ORPHA:3208, frequent); mitochondrial complex II deficiency, nuclear type 1 (OMIM:252011, 1/1)
- SDHAF1: mitochondrial complex 2 deficiency, nuclear type 2 (OMIM:619166, 7/7); Isolated succinate-CoQ reductase deficiency (ORPHA:3208, frequent)
- SDHB: mitochondrial complex 2 deficiency, nuclear type 4 (OMIM:619224, 1/1); Isolated succinate-CoQ reductase deficiency (ORPHA:3208, frequent)
- SDHD: Mitochondrial Complex II Deficiency Nuclear Type 3 (OMIM:619167, 1/1); Isolated succinate-CoQ reductase deficiency (ORPHA:3208, frequent)
- SEMA4A: Familial colorectal cancer Type X (ORPHA:440437, occasional)
- SEMA6B: epilepsy, progressive myoclonic, 11 (OMIM:618876)
- SERAC1: 3-methylglutaconic aciduria with deafness, encephalopathy, and Leigh-like syndrome (OMIM:614739, 15/15); MEGDEL syndrome (ORPHA:352328, frequent)
- SGPL1: nephrotic syndrome 14 (OMIM:617575, 1/8)
- SIK1: Early infantile developmental and epileptic encephalopathy (ORPHA:1934, occasional); Infantile epileptic spasms syndrome (ORPHA:697160, very frequent)
- SIN3A: chromosome 15q24 deletion syndrome (OMIM:613406)
- SLC12A5: Epilepsy of infancy with migrating focal seizures (ORPHA:293181, very frequent); developmental and epileptic encephalopathy, 34 (OMIM:616645)
- SLC13A5: Non-specific early-onset epileptic encephalopathy (ORPHA:442835, frequent); Amelocerebrohypohidrotic syndrome (ORPHA:1946, very frequent)
- SLC19A3: biotin-responsive basal ganglia disease (OMIM:607483, 3/3)
- SLC1A2: Non-specific early-onset epileptic encephalopathy (ORPHA:442835, frequent); developmental and epileptic encephalopathy, 41 (OMIM:617105, occasional)
- SLC25A22: Early infantile developmental and epileptic encephalopathy (ORPHA:1934, occasional); Epilepsy of infancy with migrating focal seizures (ORPHA:293181, very frequent)
- SLC25A42: metabolic crises, recurrent, with variable encephalomyopathic features and neurologic regression (OMIM:618416)
- SLC29A3: Dysosteosclerosis (ORPHA:1782, very frequent)
- SLC30A9: psychomotor regression-oculomotor apraxia-movement disorder-nephropathy syndrome (OMIM:617595, 6/6)
- SLC32A1: developmental and epileptic encephalopathy 114 (OMIM:620774, 4/4); Early infantile developmental and epileptic encephalopathy (ORPHA:1934, occasional); Genetic epilepsy with febrile seizure plus (ORPHA:36387, occasional)
- SLC38A3 (solute carrier family 38 member 3): Non-specific early-onset epileptic encephalopathy (ORPHA:442835, frequent)
- SLC39A14: hypermanganesemia with dystonia 2 (OMIM:617013, 1/10); Dystonia-parkinsonism-hypermanganesemia syndrome (ORPHA:521406, frequent)
- SLC4A10 (solute carrier family 4 member 10): neurodevelopmental disorder with hypotonia and characteristic brain abnormalities (OMIM:620746, 1/10)
- SLC9A6: Christianson syndrome (ORPHA:85278, very frequent)
- SMARCAL1: Schimke immuno-osseous dysplasia (ORPHA:1830, very rare)
- SMC1A: Atypical Rett syndrome (ORPHA:3095, very frequent)
- SMPD1: Niemann-Pick disease type A (OMIM:257200, 10/10)
- SNF8: developmental and epileptic encephalopathy 115 (OMIM:620783, 1/4)
- SON (SON DNA and RNA binding protein): ZTTK syndrome (OMIM:617140, 3/7); ZTTK syndrome (ORPHA:500150, occasional)
- SPTAN1: Infantile epileptic spasms syndrome (ORPHA:697160, very frequent)
- SPTBN1: developmental delay, impaired speech, and behavioral abnormalities (OMIM:619475, 3/25)
- ST3GAL5: GM3 synthase deficiency (OMIM:609056, 8/8)
- STAT4: Behçet disease (ORPHA:117, occasional)
- STX1A: Williams syndrome (ORPHA:904, occasional)
- STX1B: Genetic epilepsy with febrile seizure plus (ORPHA:36387, occasional)
- STXBP1: STXBP1-related developmental and epileptic encephalopathy (ORPHA:599373, occasional); developmental and epileptic encephalopathy, 4 (OMIM:612164)
- SUMF1: Multiple sulfatase deficiency (ORPHA:585, very frequent)
- SURF1: mitochondrial complex IV deficiency, nuclear type 1 (OMIM:220110, 13/13)
- SV2A: developmental and epileptic encephalopathy 113 (OMIM:620772, 1/1)
- SYNGAP1: Non-specific early-onset epileptic encephalopathy (ORPHA:442835, frequent); intellectual developmental disorder, autosomal dominant 5 (OMIM:612621); SYNGAP1-related developmental and epileptic encephalopathy (ORPHA:544254, frequent)
- SYNJ1: Non-specific early-onset epileptic encephalopathy (ORPHA:442835, frequent)
- SZT2: Non-specific early-onset epileptic encephalopathy (ORPHA:442835, frequent)
- TACO1: mitochondrial complex IV deficiency, nuclear type 1 (OMIM:220110, 13/13)
- TANC2: intellectual developmental disorder with autistic features and language delay, with or without seizures (OMIM:618906, 2/11)
- TANGO2: Recurrent metabolic encephalomyopathic crises-rhabdomyolysis-cardiac arrhythmia-intellectual disability syndrome (ORPHA:480864, frequent); recurrent metabolic encephalomyopathic crises-rhabdomyolysis-cardiac arrhythmia-intellectual disability syndrome (OMIM:616878, 1/1)
- TBC1D24: Epilepsy of infancy with migrating focal seizures (ORPHA:293181, very frequent); Progressive myoclonic epilepsy with dystonia (ORPHA:352596, frequent); Myoclonic epilepsy of infancy (ORPHA:86909, frequent); 1 more
- TBC1D2B: neurodevelopmental disorder with seizures and gingival overgrowth (OMIM:619323, 2/4)
- TBCD: Early-onset progressive diffuse brain atrophy-microcephaly-muscle weakness-optic atrophy syndrome (ORPHA:496641, occasional); early-onset progressive diffuse brain atrophy-microcephaly-muscle weakness-optic atrophy syndrome (OMIM:617193, 6/8)
- TBCE: Early-onset progressive encephalopathy-spastic ataxia-distal spinal muscular atrophy syndrome (ORPHA:496756, frequent)
- TBCK: TBCK-related encephalopathy-severe hypotonia-craniofacial dysmorphism syndrome (ORPHA:488632, occasional); hypotonia, infantile, with psychomotor retardation and characteristic facies 3 (OMIM:616900, 11/34)
- TBL2: Williams syndrome (ORPHA:904, occasional)
- TCEAL1: neurodevelopmental disorder with gait disturbance, dysmorphic facies, and behavioral abnormalities, X-linked (OMIM:301094, 2/8)
- TCIRG1: Dysosteosclerosis (ORPHA:1782, very frequent)
- TFE3: intellectual developmental disorder, X-linked, syndromic, with pigmentary mosaicism and coarse facies (OMIM:301066, 1/5)
- TGFBR2: Lynch syndrome (ORPHA:144, occasional)
- TLR4: Behçet disease (ORPHA:117, occasional)
- TMEM270: Williams syndrome (ORPHA:904, occasional)
- TNFRSF11A: Dysosteosclerosis (ORPHA:1782, very frequent)
- TPK1: childhood encephalopathy due to thiamine pyrophosphokinase deficiency (OMIM:614458, 1/5)
- TPP1: neuronal ceroid lipofuscinosis 2 (OMIM:204500)
- TRAK1: Non-specific early-onset epileptic encephalopathy (ORPHA:442835, frequent); developmental and epileptic encephalopathy, 68 (OMIM:618201)
- TRAPPC11: Triple A syndrome (ORPHA:869, occasional)
- TRAPPC12 (trafficking protein particle complex subunit 12): early-onset progressive encephalopathy-hearing loss-pons hypoplasia-brain atrophy syndrome (OMIM:617669, 3/3); Early-onset progressive encephalopathy-hearing loss-pons hypoplasia-brain atrophy syndrome (ORPHA:500144, occasional)
- TRAPPC2L: encephalopathy, progressive, early-onset, with episodic rhabdomyolysis (OMIM:618331, 2/2)
- TREM2: Nasu-Hakola disease (ORPHA:2770, very frequent)
- TREX1: Aicardi-Goutières syndrome (ORPHA:51, frequent)
- TRIM8: Early infantile developmental and epileptic encephalopathy (ORPHA:1934, occasional)
- TTPA: Ataxia with vitamin E deficiency (ORPHA:96, occasional)
- TUBB4A: leukodystrophy, hypomyelinating, 6 (OMIM:612438, 11/11)
- TUFM (Tu translation elongation factor, mitochondrial): combined oxidative phosphorylation defect type 4 (OMIM:610678)
- TYROBP: Nasu-Hakola disease (ORPHA:2770, very frequent)
- UBA5: Non-specific early-onset epileptic encephalopathy (ORPHA:442835, frequent)
- UBAC2: Behçet disease (ORPHA:117, occasional)
- UBAP2L: neurodevelopmental disorder with impaired language, behavioral abnormalities, and dysmorphic facies (OMIM:620494, 2/20)
- UBTF: childhood-onset motor and cognitive regression syndrome with extrapyramidal movement disorder (OMIM:617672, 7/7); Childhood-onset motor and cognitive regression syndrome with extrapyramidal movement disorder (ORPHA:500180, very frequent)
- UFSP2: Non-specific early-onset epileptic encephalopathy (ORPHA:442835, frequent)
- UGP2 (UDP-glucose pyrophosphorylase 2): developmental and epileptic encephalopathy, 83 (OMIM:618744, 3/17)
- VAC14: striatonigral degeneration, childhood-onset (OMIM:617054)
- VPS37D: Williams syndrome (ORPHA:904, occasional)
- WARS2: parkinsonism-dystonia 3, childhood-onset (OMIM:619738, 1/1)
- WASF1: neurodevelopmental disorder with absent language and variable seizures (OMIM:618707, 2/5)
- WDR45: Infantile epileptic spasms syndrome (ORPHA:697160, very frequent)
- WFS1: Wolfram syndrome (ORPHA:3463, occasional)
- WLS: Zaki syndrome (OMIM:619648, 1/10)
- XPA: Xeroderma pigmentosum (ORPHA:910, very frequent)
- XPC: Xeroderma pigmentosum (ORPHA:910, very frequent)
- YWHAG: Non-specific early-onset epileptic encephalopathy (ORPHA:442835, frequent)
- ZBTB18: intellectual developmental disorder, autosomal dominant 22 (OMIM:612337, 1/1)
- ZBTB20: Intellectual disability-cataracts-calcified pinnae-myopathy syndrome (ORPHA:3042, very frequent)
- ZNF699: DEGCAGS syndrome (OMIM:619488, 1/13)

Genes in whose patients this phenotype was looked for and not seen (11):
- ITPR1 (inositol 1,4,5-trisphosphate receptor type 1): spinocerebellar ataxia type 29 (OMIM:117360, 0/1)
- RNU4-2 (RNA, U4 small nuclear 2): neurodevelopmental disorder with hypotonia, brain anomalies, distinctive facies, and absent language (OMIM:620851, 0/11)
- LGI1 : developmental and epileptic encephalopathy 121 (OMIM:621475, 0/5)
- CNKSR2 : intellectual developmental disorder, X-linked, syndromic, Houge type (OMIM:301008, 0/1)
- GTPBP2 (GTP binding protein 2): Jaberi-Elahi syndrome (OMIM:617988, 0/1)
- MOCS3 (molybdenum cofactor synthesis 3): Molybdenum cofactor deficiency, type B2 (OMIM:621373, 0/1)
- ELFN1 (extracellular leucine rich repeat and fibronectin type III domain containing 1): Dursun-Ozgul neurodevelopmental syndrome (OMIM:621344, 0/9)
- TMLHE (trimethyllysine hydroxylase, epsilon): epsilon-trimethyllysine hydroxylase deficiency (OMIM:300872, 0/2)
- FEM1B (fem-1 homolog B): neurodevelopmental disorder with behavioral, ear, and skeletal abnormalities (OMIM:621263, 0/1)
- CACHD1 (cache domain containing 1): Davis-Wells syndrome (OMIM:621566, 0/4)
- AMFR (autocrine motility factor receptor): spastic paraplegia 89, autosomal recessive (OMIM:620379, 0/20)

Further genes annotated to more specific terms (15):
- ADH5 (alcohol dehydrogenase 5 (class III), chi polypeptide)
- CAPRIN1 (cell cycle associated protein 1)
- DPH5 (diphthamide biosynthesis 5)
- HSD17B4 (hydroxysteroid 17-beta dehydrogenase 4)
- MAL (mal, T cell differentiation protein (MAL blood group))
- MARK2 (microtubule affinity regulating kinase 2)
- NDUFA6 (NADH:ubiquinone oxidoreductase subunit A6)
- OPA1 (OPA1 mitochondrial dynamin like GTPase)
- POLR3GL (RNA polymerase III subunit GL)
- POLR3K (RNA polymerase III subunit K)
- SELENOI (selenoprotein I)
- SNAPC4 (small nuclear RNA activating complex polypeptide 4)
- STN1 (STN1 subunit of CST complex)
- TRAPPC6B (trafficking protein particle complex subunit 6B)
- TTC19 (tetratricopeptide repeat domain 19)
